Organism: Homo sapiens
Source: DSigDB
Evidence: kinase inhibitor profiling, RBC panel

Targets (1):
- EGFR (epidermal growth factor receptor): 4.21% of control activity at 0.5uM

Compound: Erlotinib
